# GO0031659 positive regulation of cyclin dependent protein kinase activity involved in g1 s

Organism: Mus musculus
Source: miEAA, miRWalk GO mature

microRNAs (9):
mmu-let-7b-5p, mmu-miR-101a-3p, mmu-miR-124-3p, mmu-miR-149-5p, mmu-miR-17-5p, mmu-miR-30a-5p, mmu-miR-31-5p, mmu-miR-340-5p, mmu-miR-709
